# lengthening

Organism: Homo sapiens
Source: Harmonizome dataset GeneRIF Biological Term Annotations
Set type: biological term
Association: gene-biological term associations from literature-supported statements describing functions of genes
Measurement: association by literature curation

Genes (33):
- GSK3B (glycogen synthase kinase 3 beta)
- RORA (RAR related orphan receptor A)
- PIF1 (PIF1 5'-to-3' DNA helicase)
- PER3 (period circadian regulator 3)
- TERC (telomerase RNA component)
- RAD50 (RAD50 double strand break repair protein)
- NBN (nibrin)
- FBXO32 (F-box protein 32)
- FLT1 (fms related receptor tyrosine kinase 1)
- TP53 (tumor protein p53)
- MUS81 (MUS81 structure-specific endonuclease subunit)
- RAD54L (RAD54 like)
- PML (PML nuclear body scaffold)
- CYP2D6 (cytochrome P450 family 2 subfamily D member 6 (gene/pseudogene))
- KCNJ2 (potassium inwardly rectifying channel subfamily J member 2)
- MUSTN1 (musculoskeletal, embryonic nuclear protein 1)
- RAD21 (RAD21 cohesin complex component)
- SIX1 (SIX homeobox 1)
- CSRP3 (cysteine and glycine rich protein 3)
- SMC6 (structural maintenance of chromosomes 6)
- ATRX (ATRX chromatin remodeler)
- CDKN2A (cyclin dependent kinase inhibitor 2A)
- BLM (BLM RecQ like helicase)
- DAXX (death domain associated protein)
- SMC5 (structural maintenance of chromosomes 5)
- MRE11 (MRE11 double strand break repair nuclease)
- TCEAL7 (transcription elongation factor A like 7)
- TERF2 (telomeric repeat binding factor 2)
- LYZ (lysozyme)
- TERT (telomerase reverse transcriptase)
- ASF1A (anti-silencing function 1A histone chaperone)
- ZNF827 (zinc finger protein 827)
- ASF1B (anti-silencing function 1B histone chaperone)
